Structure: tongue mesenchyme
Species: Mus musculus
Database: Alliance of Genome Resources curated wild-type expression
Identifier: EMAPA:17882
Parent terms: is a pharynx mesenchyme; part of tongue
Child terms with annotated genes: lingual swelling mesenchyme (5)
Aspect: anatomical structure

Genes expressed here (113):
- Hgf (hepatocyte growth factor): (TS20, immunohistochemistry) PMID:11836782
- Ano1 (anoctamin 1, calcium activated chloride channel): (TS21, RNA in situ) PMID:19059364; (TS22, RNA in situ) PMID:19059364
- Fzd4 (frizzled class receptor 4): (TS23, RNA in situ) PMID:21267068
- Ntn1 (netrin 1): (TS21, immunohistochemistry) PMID:25704602
- Bmp4 (bone morphogenetic protein 4): (TS20, RNA in situ) PMID:19608221
- Sfrp5 (secreted frizzled-related sequence protein 5): (TS23, RNA in situ) PMID:26483492
- Fgf18 (fibroblast growth factor 18): (TS20, RNA in situ) PMID:26748348; (TS21, RNA in situ) PMID:26748348; 2 more
- Met (met proto-oncogene, receptor tyrosine kinase): (TS20, immunohistochemistry) PMID:11836782
- Tmcc3 (transmembrane and coiled coil domains 3): (TS20, RNA in situ) PMID:27697108
- Gli3 (GLI-Kruppel family member GLI3): (TS22, RNA in situ) PMID:18816854; (TS21, RNA in situ) PMID:18816854
- Crabp1 (cellular retinoic acid binding protein I): (TS21, RNA in situ) PMID:7575229
- Timp2 (tissue inhibitor of metalloproteinase 2): (TS22, RNA in situ) PMID:9108368
- Lrrn1 (leucine rich repeat protein 1, neuronal): (TS23, RNA in situ) PMID:21267068
- Mir376c (microRNA 376c): (TS20, RNA in situ) PMID:27471470
- Fgf6 (fibroblast growth factor 6): (TS19, RNA in situ) PMID:26748348; (TS22, RNA in situ) PMID:26748348; 2 more
- Epha3 (Eph receptor A3): (TS24, RNA in situ) PMID:26941654; (TS21, RNA in situ) PMID:26941654; 2 more
- Zfp750 (zinc finger protein 750): (TS23, RNA in situ) PMID:21267068
- Zfp503 (zinc finger protein 503): (TS21, RNA in situ) PMID:18351672; (TS20, RNA in situ) PMID:18351672
- Mir23b (microRNA 23b): (TS20, RNA in situ) PMID:27471470
- Bmper (BMP-binding endothelial regulator): (TS23, RNA in situ) PMID:26483492; (TS21, RNA in situ) PMID:26483492
- Tgfb3 (transforming growth factor, beta 3): (TS22, RNA in situ) PMID:2401212; (TS21, RNA in situ) PMID:2401212
- Ywhae (tyrosine 3-monooxygenase/tryptophan 5-monooxygenase activation protein, epsilon polypeptide): (TS21, RNA in situ) PMID:7750640
- Fgf16 (fibroblast growth factor 16): (TS19, RNA in situ) PMID:26748348; (TS21, RNA in situ) PMID:26748348; 2 more
- Fgf10 (fibroblast growth factor 10): (TS22, RNA in situ) PMID:26748348; (TS20, RNA in situ) PMID:26748348; 2 more
- Tlx1 (T cell leukemia, homeobox 1): (TS21, RNA in situ) PMID:7908826; (TS20, RNA in situ) PMID:7908826
- Mapk1 (mitogen-activated protein kinase 1): (TS24, immunohistochemistry) PMID:18203667; (TS22, immunohistochemistry) PMID:18203667; 1 more
- Fgf15 (fibroblast growth factor 15): (TS19, RNA in situ) PMID:26748348
- Wnt5a (WNT family member 5A): (TS20, RNA in situ) PMID:22024319; (TS20, RNA in situ) PMID:19608221; 3 more
- Tph2 (tryptophan hydroxylase 2): (TS25, immunohistochemistry) PMID:16989820; (TS23, immunohistochemistry) PMID:16989820
- Pik3r1 (phosphoinositide-3-kinase regulatory subunit 1): (TS24, immunohistochemistry) PMID:18203667; (TS22, immunohistochemistry) PMID:18203667; 2 more
- Acvr1 (activin A receptor, type 1): (TS20, RNA in situ) PMID:7577669
- Homer3 (homer scaffolding protein 3): (TS22, RNA in situ) PMID:32070057; (TS22, immunohistochemistry) PMID:32070057
- Scube2 (signal peptide, CUB domain, EGF-like 2): (TS25, RNA in situ) PMID:21822616; (TS24, RNA in situ) PMID:21822616; 1 more
- Epha8 (Eph receptor A8): (TS22, RNA in situ) PMID:26941654; (TS23, RNA in situ) PMID:26941654; 1 more
- Dmp1 (dentin matrix protein 1): (TS20, RNA in situ) PMID:25978185; (TS26, RNA in situ) PMID:25978185; 1 more
- C2cd3 (C2 calcium-dependent domain containing 3): (TS19, knock-in reporter) PMID:34211969
- Mest (mesoderm specific transcript): (TS20, RNA in situ)
- Runx3 (runt related transcription factor 3): (TS22, RNA in situ) PMID:16761282; (TS22, knock-in reporter) PMID:16761282
- Tubb3 (tubulin, beta 3 class III): (TS26, immunohistochemistry) PMID:22024319
- Axin2 (axin 2): (TS21, RNA in situ) PMID:20981831
- Foxf1 (forkhead box F1): (TS20, knock-in reporter) PMID:12711542; (TS20, immunohistochemistry) PMID:27180663; 2 more
- Col1a1 (collagen, type I, alpha 1): (TS20, RNA in situ) PMID:8785585; (TS21, RNA in situ) PMID:8785585
- Foxc2 (forkhead box C2): (TS20, RNA in situ) PMID:8674414
- Enpp2 (ectonucleotide pyrophosphatase/phosphodiesterase 2): (TS22, RNA in situ) PMID:10473125
- Map2k1 (mitogen-activated protein kinase kinase 1): (TS21, immunohistochemistry) PMID:18203667; (TS24, immunohistochemistry) PMID:18203667; 2 more
- Fgf9 (fibroblast growth factor 9): (TS22, RNA in situ) PMID:26748348; (TS19, RNA in situ) PMID:26748348; 2 more
- Sox8 (SRY (sex determining region Y)-box 8): (TS23, RNA in situ) PMID:21267068
- Pip4k2a (phosphatidylinositol-5-phosphate 4-kinase, type II, alpha): (TS23, RNA in situ) PMID:21267068
- Fst (follistatin): (TS21, RNA in situ) PMID:7821227
- Dipk2a (divergent protein kinase domain 2A): (TS20, RNA in situ) PMID:18651652
- Prnd (prion like protein doppel): (TS23, RNA in situ) PMID:21267068
- Nnat (neuronatin): (TS23, RNA in situ) PMID:7556909
- Efnb1 (ephrin B1): (TS22, immunohistochemistry) PMID:27035151
- Fgf5 (fibroblast growth factor 5): (TS21, RNA in situ) PMID:26748348; (TS22, RNA in situ) PMID:26748348; 2 more
- Vim (vimentin): (TS26, immunohistochemistry) PMID:22024319
- Fgf2 (fibroblast growth factor 2): (TS20, RNA in situ) PMID:26748348; (TS19, RNA in situ) PMID:26748348; 2 more
- Col5a2 (collagen, type V, alpha 2): (TS24, RNA in situ) PMID:1297453
- Pdgfra (platelet derived growth factor receptor, alpha polypeptide): (TS24, immunohistochemistry) PMID:9199674
- Acvr2a (activin receptor IIA): (TS21, RNA in situ) PMID:7821227
- Fgf13 (fibroblast growth factor 13): (TS22, RNA in situ) PMID:26748348; (TS21, RNA in situ) PMID:26748348; 2 more
- Tph1 (tryptophan hydroxylase 1): (TS25, immunohistochemistry) PMID:16989820; (TS23, immunohistochemistry) PMID:16989820
- Abcf3 (ATP-binding cassette, sub-family F member 3): (TS23, RNA in situ) PMID:21267068
- Slitrk6 (SLIT and NTRK-like family, member 6): (TS23, RNA in situ) PMID:21267068
- Rapgef5 (Rap guanine nucleotide exchange factor (GEF) 5): (TS23, RNA in situ) PMID:31163262
- Ptch1 (patched 1): (TS24, RNA in situ) PMID:10096602; (TS22, RNA in situ) PMID:10096602
- Foxf2 (forkhead box F2): (TS20, RNA in situ) PMID:27180663; (TS22, immunohistochemistry) PMID:27180663; 2 more
- Twist1 (twist basic helix-loop-helix transcription factor 1): (TS20, RNA in situ) PMID:8573722
- Pbx1 (pre B cell leukemia homeobox 1): (TS21, immunohistochemistry) PMID:11118899
- Dgkq (diacylglycerol kinase, theta): (TS19, immunohistochemistry) PMID:24079595
- Epha4 (Eph receptor A4): (TS24, RNA in situ) PMID:26941654; (TS21, RNA in situ) PMID:26941654; 1 more
- Epha7 (Eph receptor A7): (TS22, RNA in situ) PMID:26941654; (TS22, RNA in situ) PMID:25073978; 5 more
- Hic1 (hypermethylated in cancer 1): (TS19, knock-in reporter) PMID:21309068
- Wnt10a (WNT family member 10A): (TS21, RNA in situ) PMID:19598129
- Map2k2 (mitogen-activated protein kinase kinase 2): (TS22, immunohistochemistry) PMID:18203667; (TS24, immunohistochemistry) PMID:18203667; 2 more
- Epha6 (Eph receptor A6): (TS22, RNA in situ) PMID:26941654; (TS21, RNA in situ) PMID:26941654; 2 more
- Adcy3 (adenylate cyclase 3): (TS21, immunohistochemistry) PMID:28122017; (TS22, immunohistochemistry) PMID:28122017; 2 more
- Rxrg (retinoid X receptor gamma): (TS20, RNA in situ) PMID:8199055
- Tgfb1 (transforming growth factor, beta 1): (TS23, immunohistochemistry) PMID:3320058
- Inhba (inhibin beta-A): (TS21, RNA in situ) PMID:7821227
- Mcu (mitochondrial calcium uniporter): (TS23, RNA in situ) PMID:21267068
- Wnt11 (WNT family member 11): (TS20, RNA in situ) PMID:22024319
- Apcdd1 (adenomatosis polyposis coli down-regulated 1): (TS21, RNA in situ) PMID:15465500
- Bmp2 (bone morphogenetic protein 2): (TS21, RNA in situ) PMID:8651889
- Acvr2b (activin receptor IIB): (TS21, RNA in situ) PMID:7821227
- Homer1 (homer scaffolding protein 1): (TS22, immunohistochemistry) PMID:32070057; (TS22, RNA in situ) PMID:32070057
- Fgf7 (fibroblast growth factor 7): (TS20, RNA in situ) PMID:26748348; (TS22, RNA in situ) PMID:26748348; 2 more
- Il11ra2 (interleukin 11 receptor subunit alpha 2): (TS23, RNA in situ) PMID:7813775
- Pde9a (phosphodiesterase 9A): (TS23, RNA in situ) PMID:21267068
- Smoc2 (SPARC related modular calcium binding 2): (TS20, RNA in situ) PMID:22152679
- Satb2 (special AT-rich sequence binding protein 2): (TS23, RNA in situ) PMID:21267068; (TS21, RNA in situ) PMID:21089028
- Uchl1 (ubiquitin carboxy-terminal hydrolase L1): (TS21, immunohistochemistry) PMID:10096602
- Ror2 (receptor tyrosine kinase-like orphan receptor 2): (TS22, immunohistochemistry) PMID:22024319
- Gsk3a (glycogen synthase kinase 3 alpha): (TS21, RNA in situ) PMID:20981831
- Des (desmin): (TS20, immunohistochemistry) PMID:11836782
- Prrx1 (paired related homeobox 1): (TS24, immunohistochemistry) PMID:11747080
- Fgf1 (fibroblast growth factor 1): (TS20, RNA in situ) PMID:26748348; (TS19, RNA in situ) PMID:26748348; 2 more
- Tbx22 (T-box 22): (TS21, RNA in situ) PMID:12412015; (TS21, RNA in situ) PMID:12666195; 1 more
- Marcks (myristoylated alanine rich protein kinase C substrate): (TS25, immunohistochemistry) PMID:12888215
- Pten (phosphatase and tensin homolog): (TS22, immunohistochemistry) PMID:18203667
- Col1a2 (collagen, type I, alpha 2): (TS21, RNA in situ) PMID:8785585; (TS20, RNA in situ) PMID:8785585
- Gdnf (glial cell line derived neurotrophic factor): (TS22, RNA in situ) PMID:8808409
- Mmp2 (matrix metallopeptidase 2): (TS21, RNA in situ) PMID:1373140; (TS22, RNA in situ) PMID:9108368
- Osr2 (odd-skipped related 2): (TS22, RNA in situ) PMID:11520675; (TS20, RNA in situ) PMID:11520675
- Ano3 (anoctamin 3): (TS21, RNA in situ) PMID:19059364; (TS22, RNA in situ) PMID:19059364; 1 more
- Mir411 (microRNA 411): (TS20, RNA in situ) PMID:27471470
- Myot (myotilin): (TS23, RNA in situ) PMID:21267068
- Mapk3 (mitogen-activated protein kinase 3): (TS21, immunohistochemistry) PMID:18203667; (TS22, immunohistochemistry) PMID:18203667; 1 more
- Mki67 (antigen identified by monoclonal antibody Ki 67): (TS24, immunohistochemistry) PMID:22024319; (TS21, immunohistochemistry) PMID:22024319
- Alx3 (aristaless-like homeobox 3): (TS20, RNA in situ) PMID:9676189; (TS22, RNA in situ) PMID:9676189
- Cyp26b1 (cytochrome P450, family 26, subfamily b, polypeptide 1): (TS22, RNA in situ) PMID:11744378
- Foxl1 (forkhead box L1): (TS20, RNA in situ) PMID:8674414
- Grtp1 (GH regulated TBC protein 1): (TS23, RNA in situ) PMID:21267068
- Ceacam1 (CEA cell adhesion molecule 1): (TS23, immunohistochemistry) PMID:8896983

Further genes annotated to more specific terms (3):
- Capn6 (calpain 6)
- Tnfrsf19 (tumor necrosis factor receptor superfamily, member 19)
- Fgf8 (fibroblast growth factor 8)
